# spastic ataxia 4

Organism: Rattus norvegicus
Source: Rat Genome Database disease ontology annotations
Evidence codes: ISO sequence orthology

A spastic ataxia that is characterized by cerebellar ataxia, spasticity, dysarthria and optic atrophy, has material basis in homozygous mutation in the MTPAP gene on chromosome 10p11.

Genes annotated directly (1):
- Mtpap (mitochondrial poly(A) polymerase): ISO from OMIM; ISO from ClinVar PMID:20970105

Identifier: DOID:0050943
Synonyms: MTPAP-RELATED CONDITION; spastic ataxia 4, autosomal recessive; SPAX4
Parent terms: is a autosomal recessive disease; is a spastic ataxia
